Phenotype: choroid plexus hyperplasia
Species: Mus musculus
Database: Mouse Genome Informatics, Mammalian Phenotype annotations of single-gene genotypes
Description: increase in the number of normal cells in normal arrangement in the choroid plexus, typically resulting in increased size
Identifier: MP:0000821
Synonyms: hyperplastic choroid plexus
Parent terms: is a abnormal choroid plexus morphology

Genes whose perturbation gives this phenotype (1):
- Apaf1 (apoptotic peptidase activating factor 1): Apaf1<tm1Mak>/Apaf1<tm1Mak> PMID:9753321; Apaf1<Gt(IRESBetageo)XIX18Pgr>/Apaf1<Gt(IRESBetageo)XIX18Pgr> PMID:9753320
